Gene list: cdc42
Species: Homo sapiens
Database: Harmonizome dataset GeneRIF Biological Term Annotations
Description: cell division cycle 42. The protein encoded by this gene is a small GTPase of the Rho-subfamily, which regulates signaling pathways that control diverse cellular functions including cell morphology, migration, endocytosis and cell cycle progression. This protein is highly similar to Saccharomyces cerevisiae Cdc 42, and is able to complement the yeast cdc42-1 mutant. The product of oncogene Dbl was reported to specifically catalyze the dissociation of GDP from this protein. This protein could regulate actin polymerization through its direct binding to Neural Wiskott-Aldrich syndrome protein (N-WASP), which subsequently activates Arp2/3 complex. Alternative splicing of this gene results in multiple transcript variants. Pseudogenes of this gene have been identified on chromosomes 3, 4, 5, 7, 8 and 20. [provided by RefSeq, Apr 2013] (NCBI Entrez Gene Database, 998)
Set type: biological term
Association: gene-biological term associations from literature-supported statements describing functions of genes
Measurement: association by literature curation

Genes (186):
ABCA1, ACTA1, ACTG1, AGER, AKT1, ALK, ANXA2, APOA1, APP, AQP9, ARHGAP1, ARHGAP17, ARHGAP21, ARHGAP24, ARHGAP33, ARHGAP44, ARHGDIA, ARHGEF15, ARHGEF16, ARHGEF5, ARHGEF7, ARRB2, BAIAP2, BCL2, BCR,
BNIP2, CAMP, CCDC125, CCR7, CD151, CD28, CDC42, CDC42BPA, CDC42BPB, CDC42EP2, CDC42SE2, CDH1, CDH13, CDH5, CDK6, CEP135, CLIP1, CTNNA1, CTNNB1, CTNND2, CXCL12, CXCL8, CXCR2, DCC, DEF6,
DIAPH1, DNMBP, DOCK2, DOCK3, DOCK6, DOCK9, DSG3, ECT2, EDN1, EGFR, EPS8, EXOC1, EXOC4, EZR, F2R, F2RL1, F2RL2, F3, FERMT3, FGD4, FMNL2, FNBP1, FNBP1L, FPR1, GCG,
GIT1, GNB1, GNG2, GOLGA2, GPR55, GRB2, GSK3A, GSK3B, HRAS, ID4, IQGAP1, ITGA3, ITGA6, ITGAM, ITGAV, ITGB1, ITGB1BP2, ITGB2, ITGB3, ITSN1, ITSN2, KALRN, KDR, KRAS, MAP3K11,
MAPK1, MAPK11, MAPK14, MAPK3, MCF2, MIR137, MIR185, MIR195, MIR204, MIR224, MIR330, MMP1, MMP14, MMP9, MSN, MTOR, MYC, NCK1, NEWENTRY, NGEF, NME1, NUPR1, NXPH1, PAK1, PAK2,
PAK4, PARD3, PARD6A, PARD6B, PDPN, PIK3CA, PIK3CG, PIK3R1, PLAU, PLAUR, PLCG1, PLD1, PLEKHG2, PRKCD, PRKCE, PRKCZ, PTEN, PTK2, PTPN11, PXN, RAB11A, RAC1, RAC2, RACGAP1, RASGRF1,
RASGRF2, RHOA, RHOB, RHOF, RHOG, RHOJ, RHOQ, RHOV, RICTOR, ROCK1, S1PR3, SERPINB5, SH3BP1, SNX9, SRC, SRGAP1, STARD13, STK11, TAX1BP3, TGFA, TGFB1, TGFBR3, TNK2, TRIP10, TSC2,
TYK2, UBE2I, USP6, VAV1, VEGFA, WAS, WASL, WNT5A, WNT5B, YWHAZ, ZYX
